Set: TG(18:1(11Z)/22:6(4Z,7Z,10Z,13Z,16Z,19Z)/20:3n6)
Species: Homo sapiens
Database: Harmonizome dataset HMDB Metabolites of Enzymes
Link: http://www.hmdb.ca/metabolites/HMDB49669
Set type: metabolite
Association: protein-metabolite associations by manual literature curation
Measurement: association by literature curation

Genes (34):
PNPLA3, MGLL, DGAT2, CETP, APOA5, P4HB, CPT1A, APOE, APOA1, PNLIPRP1, APOB, LIPE, SLC27A1, LIPF, CES1, LIPG, LPL, LIPC, MOGAT2, CD36, MTTP, PNLIP, APOA4, CEL, MOGAT1,
LIPA, PNLIPRP2, DGAT1, APOC3, CPT1B, MOGAT3, PNPLA4, CPT2, PLB1
